GO term: retrograde vesicle-mediated transport, Golgi to endoplasmic reticulum
Species: Homo sapiens
Database: Gene Ontology annotations
Description: The directed movement of substances from the Golgi back to the endoplasmic reticulum, mediated by vesicles bearing specific protein coats such as COPI or COG.
Identifier: GO:0006890
Synonyms: cis-Golgi to rough endoplasmic reticulum transport; cis-Golgi to rough endoplasmic reticulum vesicle-mediated transport; cis-Golgi to rough ER transport; cis-Golgi to rough ER vesicle-mediated transport; retrograde (Golgi to ER) transport; retrograde transport, Golgi to endoplasmic reticulum
Parent terms: is a Golgi vesicle transport
Aspect: biological process
Evidence codes: IBA biological aspect of ancestor; IDA direct assay; IEA electronic annotation; IGI genetic interaction; IMP mutant phenotype; ISS sequence or structural similarity; NAS non-traceable author statement; TAS traceable author statement

Genes annotated directly (47):
- ARCN1 (archain 1 coat protein complex I subunit delta): involved in, NAS PMID:33378371; IEA; IBA
- ARF1 (ARF GTPase 1): involved in, IDA PMID:8253837
- ARF3 (ARF GTPase 3): involved in, IGI with ARF4 (has input WLS) PMID:24768165
- ARF4 (ARF GTPase 4): involved in, IGI with ARF3 (has input WLS) PMID:24768165; IGI with ARF5 (has input WLS) PMID:24768165; TAS; IEA
- ARF5 (ARF GTPase 5): involved in, IGI with ARF4 (has input WLS) PMID:24768165; IEA
- ARFGAP2 (ARF GTPase activating protein 2): involved in, IDA PMID:20858901; IDA PMID:22375848
- ARFGAP3 (ARF GTPase activating protein 3): involved in, IDA PMID:20858901; IEA
- BICD2 (BICD cargo adaptor 2): involved in, IMP PMID:25962623; IBA; IEA
- BNIP1 (BCL2 interacting protein 1): involved in, IEA; IBA
- COG3 (component of oligomeric golgi complex 3): involved in, IMP PMID:16420527; IMP PMID:37711075
- COG4 (component of oligomeric golgi complex 4): involved in, IMP PMID:19536132
- COG7 (component of oligomeric golgi complex 7): involved in, IMP PMID:16420527; IMP PMID:16510524
- COPA (coat protein complex I subunit alpha): involved in, NAS PMID:33378371; IBA
- COPB1 (coat protein complex I subunit beta 1): involved in, NAS PMID:33378371
- COPB2 (coat protein complex I subunit beta 2): involved in, TAS PMID:11030615; NAS PMID:33378371; IMP PMID:34450031; IBA
- COPE (coat protein complex I subunit epsilon): involved in, NAS PMID:33378371; IEA; IBA
- COPG1 (coat protein complex I subunit gamma 1): involved in, NAS PMID:33378371; IBA
- COPG2 (coat protein complex I subunit gamma 2): involved in, TAS PMID:11030615; NAS PMID:33378371; IBA
- COPZ1 (coat protein complex I subunit zeta 1): involved in, TAS PMID:11030615; NAS PMID:33378371; IMP PMID:39642330; IEA; 1 more
- COPZ2 (coat protein complex I subunit zeta 2): involved in, NAS PMID:33378371; IEA; IBA
- ERGIC2 (ERGIC and golgi 2): involved in, IMP (has input WLS) PMID:24768165; NAS PMID:31142615; IBA
- ERGIC3 (ERGIC and golgi 3): involved in, NAS PMID:31142615; IBA
- GBF1 (golgi brefeldin A resistant guanine nucleotide exchange factor 1): involved in, IMP PMID:12047556; IMP PMID:17956946; IBA
- HTT (huntingtin): involved in, IMP PMID:20515468
- KDELR1 (KDEL endoplasmic reticulum protein retention receptor 1): involved in, IDA PMID:18086916; IDA PMID:8392934
- KDELR2 (KDEL endoplasmic reticulum protein retention receptor 2): involved in, IDA PMID:1325562; IDA PMID:18086916; IMP PMID:33053334
- KDELR3 (KDEL endoplasmic reticulum protein retention receptor 3): involved in, IDA PMID:18086916
- KIF1C (kinesin family member 1C): involved in, TAS PMID:9685376
- LMAN2 (lectin, mannose binding 2): involved in, IMP (has input SERPINA1) PMID:20477988
- NBAS (NBAS subunit of NRZ tethering complex): involved in, NAS PMID:15029241; IMP PMID:19369418; IEA; IBA
- PITPNB (phosphatidylinositol transfer protein beta): involved in, IMP PMID:20332109; TAS PMID:22822086
- PLPP3 (phospholipid phosphatase 3): involved in, IMP PMID:23591818
- PSMD14 (proteasome 26S subunit, non-ATPase 14): involved in, IMP PMID:32210007
- RAB6A (RAB6A, member RAS oncogene family): involved in, TAS PMID:12447383; IMP PMID:25962623; IBA
- RAB6B (RAB6B, member RAS oncogene family): involved in, NAS PMID:10893188; IBA
- RER1 (retention in endoplasmic reticulum sorting receptor 1): involved in, IDA PMID:9309388; IBA
- RINT1 (RAD50 interactor 1): involved in, NAS PMID:15029241; IEA; IBA
- SCFD1 (sec1 family domain containing 1): involved in, ISS; IBA
- SCYL1 (SCY1 like pseudokinase 1): involved in, IDA PMID:18556652
- SEC22B (SEC22 homolog B, vesicle trafficking protein): involved in, IEA
- STX5 (syntaxin 5): involved in, IMP PMID:34711829
- TAPBP (TAP binding protein): involved in, NAS PMID:11884415
- TMED10 (transmembrane p24 trafficking protein 10): involved in, ISS
- TMEM115 (transmembrane protein 115): involved in, IMP PMID:24806965; IEA; IBA
- TMF1 (TATA element modulatory factor 1): involved in, IMP PMID:17698061
- UVRAG (UV radiation resistance associated): involved in, IMP PMID:24056303
- ZW10 (zw10 kinetochore protein): involved in, NAS PMID:15029241

Genes annotated directly: involved in, IBA (8):
ATP9A, USE1, RAB6D, ATP9B, STX18, RAB41, RAB6C, ERGIC1

Complexes and other annotated entities (5):
- COPI vesicle coat complex, COPG1-COPZ1 variant: involved in, NAS PMID:33378371
- COPI vesicle coat complex, COPG1-COPZ2 variant: involved in, NAS PMID:33378371
- COPI vesicle coat complex, COPG2-COPZ1 variant: involved in, NAS PMID:33378371
- ERGIC2 (ERGIC and golgi 2): involved in, IMP (has input WLS) PMID:24768165; NAS PMID:31142615; IBA
- NRZ tethering complex: involved in, NAS PMID:15029241
